Phenotype: vulval cell induction reduced
Species: Caenorhabditis elegans
Database: WormBase phenotype annotations
Description: Vulval precursor cells receive a decrease in inductive signal leading to fewer VPCs adopting vulval fates compared to control animals.
Identifier: WBPhenotype:0000219
Parent terms: is a vulval cell induction variant
Child terms with annotated genes: vulvaless (79)

Genes whose perturbation gives this phenotype (19):
- bar-1 (Beta-catenin/armadillo-related protein 1): (allele) WBPaper00031110
- cwn-1 (Protein Wnt-1): (allele) WBPaper00031110
- egl-20 (Protein Wnt): (allele) WBPaper00031110
- hlh-2 (Helix-loop-helix protein hlh-2): (RNAi) WBPaper00006370
- let-23 (Receptor tyrosine-protein kinase let-23;receptor protein-tyrosine kinase): (allele) WBPaper00035553
- lin-12 (lin-12/Notch intracellular domain): (allele) WBPaper00031110
- lin-25 (Protein lin-25): (allele) WBPaper00005344
- lin-3 (EGF-like domain-containing protein;Protein lin-3): (allele) WBPaper00003135; (allele) WBPaper00031110
- lin-39 (Homeobox protein lin-39): (allele) WBPaper00005344
- lin-45 (Raf homolog serine/threonine-protein kinase): (allele) WBPaper00005277
- mdt-6 (Mediator of RNA polymerase II transcription subunit 6): (allele) WBPaper00004853; (RNAi) WBPaper00004853
- mig-14 (Protein wntless homolog): (allele) WBPaper00005277
- mig-5 (Segment polarity protein dishevelled homolog mig-5): (allele) WBPaper00028396
- mom-5 (Protein mom-5): (allele) WBPaper00031110
- nath-10 (RNA cytidine acetyltransferase): (RNAi) WBPaper00040608
- nhr-25 (Nuclear hormone receptor family member nhr-25): (RNAi) WBPaper00006370
- npr-1 (Neuropeptide receptor npr-1): (allele) WBPaper00040608
- R06B9.7: (allele) WBPaper00005277
- sur-2 (Mediator of RNA polymerase II transcription subunit 23): (allele) WBPaper00005344

Further genes annotated to more specific terms (69):
- cbp-1 (Protein cbp-1)
- dep-1 (Receptor-type tyrosine-protein phosphatase dep-1)
- stu-8
- lin-24 (CABIT domain-containing protein;Immunoglobulin E-set;Iron-sulfur cluster assembly accessory protein)
- F59G1.12 (ncRNA)
- F59G1.4 (LisH domain-containing protein;VQ domain-containing protein)
- lin-29 (C2H2-type domain-containing protein;Zinc finger transcription factor lin-29)
- rsp-1 (putative splicing factor, arginine/serine-rich 1)
- ZC247.2 (DUF4704 domain-containing protein)
- mpk-1 (Mitogen-activated protein kinase mpk-1)
- sdc-2 (Sex determination and dosage compensation protein sdc-2)
- pbrm-1 (Bromo domain-containing protein;HMG box domain-containing protein)
- nhr-91 (Nuclear hormone receptor family member nhr-91)
- din-1 (Daf-12-interacting protein 1)
- lin-4 (ncRNA)
- F59G1.10 (ncRNA)
- dpy-22 (Mediator of RNA polymerase II transcription subunit 12)
- mig-2 (Ras-related C3 botulinum toxin substrate 1;Signal recognition particle protein)
- let-92 (Serine/threonine-protein phosphatase 2A catalytic subunit)
- ced-10 (Ras-related protein ced-10)
- mek-2 (Dual specificity mitogen-activated protein kinase kinase mek-2)
- lin-49 (Protein lin-49)
- elac-2 (Zinc phosphodiesterase ELAC protein 2 homolog;ribonuclease Z)
- uba-2 (SUMO-activating enzyme subunit uba-2)
- mog-4 (putative pre-mRNA-splicing factor ATP-dependent RNA helicase mog-4)
- abc-1
- cdt-2 (WD_REPEATS_REGION domain-containing protein)
- lin-31 (Protein lin-31)
- lin-1 (ETS domain-containing protein)
- gon-4 (GON-4-like protein)
- lin-7 (Protein lin-7 homolog)
- ZC247.6 (ncRNA)
- ham-3 (SWI/SNF chromatin-remodeling accessory subunit 1)
- bub-1 (Mitotic checkpoint serine/threonine-protein kinase bub-1)
- spd-2 (Spindle-defective protein 2)
- lin-2 (Protein lin-2)
- lin-11 (Protein lin-11)
- lin-33 (Ras-associating domain-containing protein)
- hmg-1.2 (High mobility group protein 1.2)
- cog-1 (Homeobox domain-containing protein)
- cnk-1 (Connector enhancer of kinase suppressor of ras)
- ZC247.1 (63 kDa sperm flagellar membrane protein)
- rbm-28 (RRM domain-containing protein)
- egl-18 (Putative transcription factor egl-18)
- sos-1 (Son of sevenless homolog)
- hpl-2 (Chromobox protein homolog hpl-2)
- lin-10 (Protein lin-10)
- nekl-2 (Serine/threonine-protein kinase nekl-2)
- let-418 (Protein let-418)
- F59G1.13 (ncRNA)
- dve-1 (Homeobox protein dve-1)
- rbr-2 (Lysine-specific demethylase rbr-2)
- F26E4.2 (Tnp_DDE_dom domain-containing protein)
- zyg-1 (putative serine/threonine-protein kinase zyg-1)
- lin-15A (Protein lin-15A)
- stu-3
- sem-5 (Sex muscle abnormal protein 5)
- sur-6 (Serine/threonine-protein phosphatase 2A regulatory subunit sur-6)
- air-2 (Aurora/IPL1-related protein kinase 2)
- rsp-6 (putative splicing factor, arginine/serine-rich 6)
- eps-8 (SAM domain-containing protein;SH3 domain-containing protein)
- stu-15
- let-60 (Ras protein let-60)
- lsy-12 (Histone acetyltransferase lsy-12)
- rsr-1 (PWI domain-containing protein)
- ceh-20 (Homeobox protein ceh-20)
- lin-26 (Transcription factor lin-26)
- dcp-66 (Transcription factor dcp-66)
- gon-2 (LSDAT_euk domain-containing protein;Transient receptor potential channel)
